Disease: age related macular degeneration 6
Species: Saccharomyces cerevisiae S288C
Database: Alliance of Genome Resources disease annotations
Description: An age related macular degeneration conferred by heterozygous mutation in the RAXL1 gene on chromosome 19p13.
Identifier: DOID:0110018
Synonyms: ARMD6
Parent terms: is a age related macular degeneration
Evidence codes: IEA electronic annotation

Associated genes (1):
- YHP1 (Yhp1p): implicated via orthology, IEA based on RAX2 (Hsa)
